Organism: Mus musculus
Source: Rat Genome Database disease ontology annotations
Evidence codes: IAGP association of genotype and phenotype; ISO sequence orthology

Genes annotated directly (2):
- Mad1l1 (MAD1 mitotic arrest deficient 1-like 1): ISO from ClinVar PMID:25741868
- Bub1b (BUB1B, mitotic checkpoint serine/threonine kinase): IAGP from MouseDO; ISO from OMIM; ISO from ClinVar PMID:15475955

Disease: mosaic variegated aneuploidy syndrome 1
A mosaic variegated aneuploidy syndrome that is characterized by slow growth before and after birth, shorter than average height, unusually small head size, and an increased risk of developing cancer in childhood, and that has material basis in homozygous or compound heterozygous mutation in the BUB1B gene on chromosome 15q15.
Identifier: DOID:0080141
Synonyms: chromosomal mosaicism due to mitotic instability; instability mitotic non disjunction syndrome; MVA1; MVA syndrome
Parent terms: is a autosomal recessive disease; is a mosaic variegated aneuploidy syndrome
